Curated Gene Ontology annotations of one organism
Evidence codes: ISS sequence or structural similarity

cytoskeleton (cellular component, GO:0005856)
- T1JM09 (Actin): located in, ISS

dense body (cellular component, GO:0097433)
- T1JM09: located in, ISS

focal adhesion (cellular component, GO:0005925)
- T1JM09: located in, ISS

plasma membrane (cellular component, GO:0005886)
- T1JM09: located in, ISS

Organism: Strigamia maritima
